Organism: Rattus norvegicus
Source: Gene Ontology annotations
Aspect: biological process
Evidence codes: IEA electronic annotation; ISO sequence orthology

Genes annotated directly (3):
- Fabp3 (fatty acid binding protein 3): involved in, IEA; ISO
- Npc1 (NPC intracellular cholesterol transporter 1): involved in, IEA; ISO
- Tmem41b (transmembrane protein 41B): involved in, IEA; ISO

Further genes annotated to more specific terms (43):
Abca1, Abcd1, Abcd2, Abcd3, Abcg1, Arl8b, Arv1, Cert1, Cpt1b, Cpt2, Dctn1, Gramd1a, Gramd1b, Gramd1c, Ldlr, Ldlrap1, Lrp6, Npc2, Osbp, Osbpl1a, Osbpl2, Pip4k2a, Plekha8, Rab11a, Rab7a,
Relch, Rilp, Scp2, Serac1, Sgpp1, Slc25a20, Snord60, Star, Stard4, Syt7, Tpcn2, Tspo2, Vapa, Vps4a, Vps51, Vps52, Vps53, Vps54

GO term: intracellular lipid transport
The directed movement of lipids within cells.
Identifier: GO:0032365
Parent terms: is a lipid transport; is a intracellular transport
Child terms with annotated genes: carnitine shuttle (3); long-chain fatty acid import into peroxisome (3); intracellular sterol transport (34); ER to Golgi ceramide transport (4)
